# cell-cell junction

Organism: Macaca mulatta
Source: Gene Ontology annotations
Aspect: cellular component
Evidence codes: IBA biological aspect of ancestor; IEA electronic annotation; ISS sequence or structural similarity

A cell junction that forms a connection between two or more cells of an organism; excludes direct cytoplasmic intercellular bridges, such as ring canals in insects.

Genes annotated directly (5):
- AHI1 (Abelson helper integration site 1): located in, IEA; ISS
- FRS2 (fibroblast growth factor receptor substrate 2): located in, IEA | is active in, IBA
- HPN (hepsin): located in, ISS (part of spiral ganglion neuron)
- PKP4 (plakophilin 4): located in, IEA; ISS
- PTK7 (protein tyrosine kinase 7 (inactive)): located in, IEA | is active in, IBA

Genes annotated directly: located in, IEA (136):
HEG1, RAB13, DSG4, CD53, MAGI3, PTPRJ, CDH5, WDR1, MAPK15, CLIC4, GRB2, PRKD1, CSK, SGCA, TIAM1, STX3, PLEKHA7, PIK3R1, CTNNB1, FLRT3, TWF1, VAV1, PTPN6, CLDN4, ESAM,
THEMIS, DSG2, PTPRM, DSP, OCLN, PRKCG, F11R, PKP3, AJUBA, DNMBP, CLDN18, MAGI1, ADD3, SH3KBP1, CD2AP, AKT1, PARD3, DLG1, F6Z8S4, CLDN1, RAP1B, LCP2, NECTIN3, DAG1, APOLD1,
JAM2, PRKCZ, CXADR, KRIT1, NPHS2, TEK, ACTG1, FSCN1, ZAP70, FLRT2, ITGAL, YAP1, NPHP1, GJA1, CLDN3, FLRT1, PECAM1, ACTN1, PRKCD, GAB1, SLC2A2, AFDN, DSG3, WAS, JCAD,
DSC2, COPS3, FLOT1, PRKCH, LIN7C, CADM1, SKAP1, PLEKHG4B, MAP2K2, JAM3, VANGL2, PAK1, NGFR, CTNND1, JUP, PKP2, SPECC1L, ECT2, NECTIN2, PCDH12, COL13A1, XIRP2, PTPRU, LCK, AQP3,
FLNA, VCL, ITGB3, A0A1D5QGH4, ARHGEF6, NPHP4, ACTR3, SRC, SDCCAG8, MLC1, GRHL2, CDH24, RHO, CTNNA1, PTPRK, DSC1, IQGAP3, CDC45, NCK1, RPGRIP1L, MAGI2, PAK2, DSC3, ACTB, FZD4,
FAT1, KIT, CD3E, CDC42, CORO1A, SV2A, CADM3, CDH2, WASF2, CD2, GJB3

Genes annotated directly: is active in, IBA (26):
CASK, KIRREL3, LIMS1, NPHS1, PXN, LPXN, LOC114675624, EPB41L1, PDZD11, TMEM47, ADGRL3, FRMD1, TGFB1I1, MPP7, MPP3, LIMS2, VSIG10L2, MPP1, MPP2, PERP, FRMD6, LIN7A, EPB41L2, VSIG10, EPB41,
LIN7B

Genes annotated directly: colocalizes with, IEA (5):
- ADAM17 (ADAM metallopeptidase domain 17)
- DSG1 (desmoglein 1)
- ITGA5 (integrin subunit alpha 5)
- TRPC4 (transient receptor potential cation channel subfamily C member 4)
- ZNF346 (zinc finger protein 346)

Genes annotated directly: is active in, IBA | located in, IEA (10):
- MYADM (myeloid associated differentiation marker)
- KIRREL1 (kirre like nephrin family adhesion molecule 1)
- KIRREL2 (kirre like nephrin family adhesion molecule 2)
- DES (desmin)
- F7HJH1
- AMTN (amelotin)
- HEPACAM (hepatic and glial cell adhesion molecule)
- IGSF11 (immunoglobulin superfamily member 11)
- EPB41L3 (erythrocyte membrane protein band 4.1 like 3)
- USP53 (ubiquitin specific peptidase 53)

Further genes annotated to more specific terms (250):
GJC1, SCN4B, NOTCH1, NEXN, PARD3B, GJA8, OPALIN, LOC716527, NECTIN4, RIGI, FAT4, GJA4, CGNL1, CLDN24, ILDR2, PPP1R13B, MICALL1, CCDC85B, PARD6A, NDRG1, B4GALT1, MSN, KAZN, MYH9, VEGFA,
GJB2, CCDC85A, FAT2, OCEL1, JAG1, VEZT, MARVELD3, TGFBR1, CDH11, AMOT, NIBAN2, CDH18, NECTIN1, CLDN19, STARD10, LDB3, BLOC1S6, RND1, ABCB11, PDCD6IP, CLDN12, EPCAM, WNK3, CNTNAP2, KCNA5,
ARHGAP17, RHOA, EPHA2, ATP1B1, CRB2, FERMT2, DCHS2, SMAD7, FLOT2, PPP1CA, DLG5, GJD3, FLCN, PIK3CA, CDH8, CDH12, FRMD4B, CLDN6, SIPA1L3, POPDC2, AHNAK, PANX3, FBF1, FRMPD2, CNTNAP1,
A0A5F7ZUN3, CDH9, PDLIM2, CLDN23, RDX, CDH20, SLC31A1, CLDN22, CELSR2, WTIP, CYTH1, PLPP3, CD99L2, PDLIM4, ARHGEF2, CALB2, CYTH3, SHROOM3, PDLIM1, TRPC6, PKP1, BAIAP2L2, CDH10, SPTBN2, GJB1,
CDH13, GJB5, CLDN25, NRAP, CDC42EP4, CLDN16, GJB4, ILDR1, MARVELD2, CDH3, CDH15, CLDN8, ADD1, IGSF5, CLDN20, DPP4, KIFC3, CARD14, CRB1, FZD5, GJD2, TJP2, TMIGD1, CADM4, ABCB4,
POPDC1, HMCN1, UBA1, CRB3, PKN2, SHROOM4, LUZP1, MYO1E, CTNNA3, CDCA3, AJM1, CLDN15, CDH19, VASP, CNOT12, CLDND1, WNK4, DLL1, ZYX, EZR, TSPAN33, TRPV4, PDLIM3, FGFRL1, EPB41L5,
PDLIM7, RANGRF, CDH4, ITGB6, ABCC2, POF1B, WWTR1, CDH22, CDH6, TBCD, LRRC7, TJP1, CDSN, KCNA2, RAP2C, BMPR2, SSX2IP, PDLIM5, CCND1, TLN1, PARD6B, SCN5A, NF2, PPL, KLHL24,
TNK2, ARVCF, NHERF4, GJA3, APC, SIRT2, CAMSAP3, CDH7, AMOTL1, CLMP, CCDC85C, CTNNA2, LIMD1, CLDN5, JAML, RAP2B, PARD6G, CTNND2, RAPGEF2, SH3BP1, TJP3, GJD4, SAPCD2, TRAF4, MPDZ,
PGM5, CELSR3, FRMD4A, EVPL, PANX2, CCDC88C, CDK4, GJC3, POPDC3, PATJ, TMEM65, PVR, SCN1A, FHOD1, GJB6, FRMD5, CDH26, TMEM204, PALS1, LOC714190, STRN, ASH1L, SHROOM2, GJC2, AJAP1,
SYMPK, GJA5, GJA10, CLDN7, SPTAN1, ANK3, SHROOM1, TP53BP2, SNAP23, CLDN10, CLDN11, UBN1, CDH17, MAP3K1, VAPA, CGN, CLDN14, SGSM3, CCN3, CDH1, PNN, MPP4, EHD4, LSR, PANX1

Identifier: GO:0005911
Synonyms: intercellular junction
Parent terms: is a anchoring junction
Child terms with annotated genes: adherens junction (152); fascia adherens (8); gap junction (26); desmosome (28); paranodal junction (9); filtration diaphragm (5); apical junction complex (133); cell-cell contact zone (52); intercellular canaliculus (5); tight junction (116)
